Organism: Homo sapiens
Source: Harmonizome dataset NURSA Protein Complexes
Set type: protein complex
Association: protein-protein complex associations by identification of protein in complex recovered using IP-MS
Measurement: protein complex by immuno-precipitation followed by mass spectrometry

Genes (138):
ACTG1, ACTG2, AFTPH, AKAP8L, ANXA2, AP2B1, ARCN1, B3GLCT, C6, CALM1, CCT2, CCT4, CCT7, CCT8, CEP43, CEP44, CHRAC1, CNOT1, CNOT11, DBT, DCD, DDB1, DDHD2, DDX39A, DDX3Y,
DES, DNAJA1, DYNLL2, EEF1A1, EEF1A2, EEF1G, EHMT2, ELOB, ELOC, EPRS1, FAM161A, FANCI, FHL3, GARRE1, GCN1, GTF2I, GTF2IRD2B, HAGHL, HNRNPK, HSP90AA1, HSP90AB1, HSPA1B, HSPA2, HSPA5, HSPA6,
HSPA8, HSPB1, IWS1, KCMF1, KLHDC10, KLHL12, LMNA, LOC391722, MAGI2, MAP3K4, MSH2, MYH11, MYH9, MYL12A, MYL12B, MYL6, MYO18A, NEK9, NFX1, NIBAN2, NUDT16L1, PARP1, PCBP1, PCBP2, PDCD10,
PDCD6, PDS5B, PFKP, PLOD3, PRDX1, PRDX4, PRKAR2A, PSMC2, PUF60, RAB11A, RAB33B, RACGAP1, RALGAPA1, RALGAPB, RARS1, REL, RELA, RFC3, RFC4, RIF1, RPLP0, RPLP1, RPLP2, RPS14, RUVBL1,
SEC23IP, SIRAL1, SMARCC2, SMC1A, SREBF2, TARBP1, TBL1XR1, TFE3, TFEB, TFEC, TLE3, TLE5, TP53BP1, TRAFD1, TRIM28, TRIM37, TUBA1C, TUBA3E, TUBAL3, TUBB, TUBB2A, TUBB4B, TUBB6, TUBGCP3, TXN,
UBA52, UBR4, USP28, USP9X, USP9Y, VIM, WIZ, WRNIP1, XRCC5, YWHAE, YWHAG, ZBTB2, ZNF639

Set: BL5074 (FANCI)
